# YY2 (YY2 transcription factor)

Organism: Homo sapiens
Source: TFLink, small-scale evidence

Targets (1):
- IFNB1 (interferon beta 1): inferred by curator [TFactS_via_DoRothea]; PMID 16260628, 22761861
